microRNA set: ZNF34
Species: Homo sapiens
Database: miEAA, miRTarBase mature

microRNAs (55):
hsa-miR-616-5p, hsa-miR-3652, hsa-miR-5571-3p, hsa-miR-378a-5p, hsa-miR-6131, hsa-miR-6773-3p, hsa-miR-384, hsa-miR-640, hsa-miR-6878-3p, hsa-miR-215-3p, hsa-miR-500b-3p, hsa-miR-5693, hsa-miR-6813-3p, hsa-miR-625-5p, hsa-miR-6843-3p, hsa-miR-6794-5p, hsa-miR-212-5p, hsa-miR-1321, hsa-miR-4434, hsa-miR-4530, hsa-miR-5703, hsa-miR-5093, hsa-miR-6879-3p, hsa-miR-4430, hsa-miR-371a-5p,
hsa-miR-4516, hsa-miR-4716-3p, hsa-miR-6770-5p, hsa-miR-1245a, hsa-miR-3135b, hsa-miR-6812-3p, hsa-miR-6744-3p, hsa-miR-8079, hsa-miR-3179, hsa-miR-4756-5p, hsa-miR-3646, hsa-miR-4326, hsa-miR-6878-5p, hsa-miR-3154, hsa-miR-4757-5p, hsa-miR-373-5p, hsa-miR-4739, hsa-miR-6848-3p, hsa-miR-6513-3p, hsa-miR-3663-5p, hsa-miR-372-5p, hsa-miR-6760-5p, hsa-miR-6821-3p, hsa-miR-6790-3p, hsa-miR-891a-3p,
hsa-miR-634, hsa-miR-1224-3p, hsa-miR-371b-5p, hsa-miR-7975, hsa-miR-3162-5p
